RPS12 (Saccharomyces cerevisiae): relations recorded in curated interaction databases

RPS12 interacts with DSN1 (BioGRID) [PMID 21107429]; NAB2 (BioGRID) [PMID 19840948]; NOC4 (BioGRID) [PMID 29361028]; PRP19 (BioGRID) [PMID 11804584]; RPF2 (IntAct) [PMID 23788678]; RPN1 (BioGRID) [PMID 18757749]; SEN1 (BioGRID) [PMID 22028667]; TOM1 (BioGRID) [PMID 27552055].
RPS12 is in a complex with RPS13 (IntAct) [PMID 14681455, 26565899, 26686636, 29155690]; RPS15 (IntAct) [PMID 14681455, 26565899, 26686636, 29155690]; RPS2 (IntAct) [PMID 14681455, 26565899, 26686636, 29155690]; RPS20 (IntAct) [PMID 14681455, 26565899, 26686636, 29155690]; RPS3 (IntAct) [PMID 14681455, 26565899, 26686636, 29155690]; RPS5 (IntAct) [PMID 14681455, 26565899, 26686636, 29155690].